NOSIP (Homo sapiens): relations recorded in MSigDB transcription factor motif sets

NOSIP has its expression controlled by CEBPA; ELK1; ETS1; HSF1; LEF1; MAZ; PBX1; REPIN1; SP1; TCF12; TFAP4; ZEB1.